Term: placenta
Species: Sus scrofa
Database: TISSUES (Jensen lab), knowledge channel; confidence from 1 to 5
Description: The vascular organ in mammals except monotremes and marsupials that unites the fetus to the maternal uterus and mediates its metabolic exchanges through a more or less intimate association of uterine mucosal with chorionic and usually allantoic tissues; also: an analogous organ in another animal.
Identifier: BTO:0001078
Parent terms: is a internal female genital organ; part of fetus
Child terms with annotated genes: umbilical cord (1)
Aspect: BrendaTissueOBO

Genes annotated directly (2):
- ID2 (inhibitor of DNA binding 2): confidence 4, UniProtKB-RC
- PLET1 (placenta expressed transcript 1): confidence 4, UniProtKB-RC

Further genes annotated to more specific terms (1):
ENTPD1
